# GO0060124 positive regulation of growth hormone secretion

Organism: Mus musculus
Source: miEAA, miRWalk GO mature

microRNAs (3):
mmu-miR-324-3p mmu-miR-425-5p mmu-miR-7b-5p
